Organism: Schizosaccharomyces pombe
Source: Gene Ontology annotations
Aspect: biological process
Evidence codes: ISO sequence orthology

Genes annotated directly (1):
- ptr2 (PTR family peptide transporter): involved in, ISO

Further genes annotated to more specific terms (1):
pgt1

GO term: tripeptide import across plasma membrane
The directed movement of a tripeptide from outside of a cell, across the plasma membrane and into the cytosol.
Identifier: GO:0140207
Parent terms: is a tripeptide transmembrane transport; is a oligopeptide import across plasma membrane
Child terms with annotated genes: glutathione import across plasma membrane (1)
